Organism: Caenorhabditis elegans
Source: WormEnrichr library GO Biological Process AutoRIF Predicted zscore
Set type: genes predicted for the term from their co-expression with genes already linked to it

Genes (200):
abts-3, acy-1, acy-2, aex-3, amt-3, anoh-2, arcp-1, arrd-6, avr-14, B0198.3, bam-2, bug-1, C03H5.6, C29H12.6, C35E7.4, cab-1, cah-6, ccb-1, cdka-1, ceh-6, cest-19, cfi-1, cha-1, che-12, che-3,
ckk-1, ckr-2, cla-1, clh-2, clip-1, cls-3, cpna-5, ctbp-1, daf-19, daf-5, ddr-2, dep-1, dgk-1, dgk-3, dgk-5, DH11.5, dip-2, dmsr-8, dop-2, dop-5, dpy-21, dsh-1, dyn-1, egl-2, egl-30,
F10E7.9, F26F12.3, F28E10.1, F32B5.7, F33G12.6, F54E4.3, F54G2.1, F57A8.1, fmil-1, frm-3, frm-8, gar-2, gar-3, gbb-1, glc-3, glr-5, gogo-1, gpa-7, gpcp-1, grk-1, H01G02.3, H10E21.5, hif-1, hlh-30, ida-1,
ilcr-1, inx-1, jac-1, jip-1, jnk-1, jph-1, K05F1.6, K09F5.6, kcnl-1, lad-2, ldb-1, let-526, lgc-39, lin-14, lin-59, M02E1.1, M03C11.1, madd-2, madd-4, magi-1, mapk-15, marc-5, max-1, mfsd-6, mgl-3,
mig-38, miz-1, mpz-1, nca-2, ncx-4, nep-11, nep-21, nep-26, nhl-3, nhr-1, nlr-1, nrsn-1, nrx-1, olrn-1, pac-1, pde-1, pde-3, pdfr-1, pghm-1, pitp-1, plc-1, pll-1, plx-2, prhg-1, ptl-1,
ptp-1, ptp-3, qui-1, R04E5.8, rbf-1, rga-6, rgs-1, rgs-6, rhgf-1, rig-3, rimb-1, rpm-1, sad-1, seb-3, sipa-1, slo-1, sma-9, snt-4, sol-1, spc-1, sul-2, sulp-1, sup-37, syd-1, syg-1,
T13H5.1, T28D6.4, T28D6.5, tag-180, tbc-16, tbc-8, tol-1, tpa-1, trk-1, trp-2, twk-2, tyra-3, ubc-17, unc-1, unc-10, unc-103, unc-104, unc-13, unc-14, unc-16, unc-18, unc-2, unc-26, unc-31, unc-36,
unc-41, unc-44, unc-7, unc-70, unc-73, unc-77, unc-79, unc-80, unc-9, vab-3, W03G11.4, W05H12.1, W06H8.6, wdfy-3, Y43F8C.3, Y54G2A.26, Y64G10A.7, Y67D8C.9, Y73F8A.5, Y97E10AR.1, zag-1, zfh-2, zfp-1, ZK265.7, ZK287.1

Gene set: negative regulation of cellular protein metabolic process (GO:0032269)
